positive regulation of vesicle fusion
Rattus norvegicus, Gene Ontology annotations

Any process that activates or increases the frequency, rate or extent of vesicle fusion.

Identifier: GO:0031340
Synonyms: up regulation of vesicle fusion; up-regulation of vesicle fusion; upregulation of vesicle fusion
Parent terms: is a positive regulation of organelle organization; is a regulation of vesicle fusion; is a positive regulation of transport
Regulates: positively regulates vesicle fusion
Child terms with annotated genes: positive regulation of synaptic vesicle fusion to presynaptic active zone membrane (16); positive regulation of SNARE complex assembly (1); positive regulation of autophagosome-lysosome fusion (2)
Aspect: biological process
Evidence codes: IBA biological aspect of ancestor; IDA direct assay; IEA electronic annotation; IMP mutant phenotype; ISO sequence orthology

Genes annotated directly (13):
- Abca3 (ATP binding cassette subfamily A member 3): involved in, IMP PMID:15904872
- Anxa1 (annexin A1): involved in, ISO
- Snap25 (synaptosome associated protein 25): involved in, IDA PMID:33468652
- Syt3 (synaptotagmin 3): involved in, IDA PMID:18508778; IBA
- Pla2g4a (phospholipase A2 group 4A): involved in, IMP PMID:17148545
- Syt9 (synaptotagmin 9): involved in, IBA
- C2cd5 (C2 calcium-dependent domain containing 5): involved in, IEA; ISO
- Kif5b (kinesin family member 5B): involved in, IMP PMID:24203699
- Unc13a (unc-13 homolog A): involved in, IMP PMID:26030875
- Stxbp1 (syntaxin binding protein 1): involved in, IMP PMID:26030875
- Syt1 (synaptotagmin 1): involved in, IDA PMID:18508778; IDA PMID:20688915; IDA PMID:33468652
- Anxa2 (annexin A2): involved in, ISO
- Doc2b (double C2 domain beta): involved in, IDA PMID:18596155

Further genes annotated to more specific terms (15):
- Syt4 (synaptotagmin 4)
- Syt7 (synaptotagmin 7)
- Syt13 (synaptotagmin 13)
- Syt5 (synaptotagmin 5)
- Znrf2 (zinc and ring finger 2)
- Syt2 (synaptotagmin 2)
- Rims1 (regulating synaptic membrane exocytosis 1)
- Znrf1 (zinc and ring finger 1)
- Rph3al (rabphilin 3A-like (without C2 domains))
- Doc2a (double C2 domain alpha)
- Vamp2 (vesicle-associated membrane protein 2)
- Snca (synuclein alpha)
- Syt11 (synaptotagmin 11)
- Rph3a (rabphilin 3A)
- Syt8 (synaptotagmin 8)
